PMC7336680-12872 2020 1596 MOESM1 ESM.xlsx-Down-Symbol
Homo sapiens, Enrichr library Rummagene signatures

Study: PMC7336680
Set type: gene sets mined from supplementary tables of open-access papers
Resource: https://rummagene.com/

Labelled down (506):
AAMDC AARS1 AASS ABCF2 ABCF2-H2BK1 ACSS3 ACVRL1 ADAM15 ADAMTS9 ADGRF5 ADH1A ADH1B ADH1C AHCY AKAP8 AKTIP ALG3 ALPL AMD1 ANGPTL8 ANKRD2 ANPEP ANXA3 AOX1 APEX1
AQP3 AQR ARAF ARFGAP3 ART3 ASPSCR1 ATP1A1 ATP1B1 ATP2A2 AVEN AZGP1 B4GALT3 B4GALT4 B4GALT5 BCKDHB BCL2L1 BCL2L13 BCL6 BID BIRC8 BLM BMP7 BRD4 C1QTNF1 CA14
CADPS2 CALCOCO2 CBS CCDC69 CCDC86 CCNB1IP1 CCND3 CCNG1 CCT7 CD163 CD38 CD59 CDC42EP4 CDH19 CDK17 CDK2 CDS1 CEBPB CEBPD CEP350 CERS2 CFLAR CGGBP1 CHD1 CHUK
CIAO1 CLPP COA4 COPS3 CPM CRISPLD2 CSDC2 CTNNA1 CUL1 CYP4B1 DAZAP1 DBT DDX39A DEGS1 DENND4B DERA DES DESI1 DEXI DLAT DMPK DNAJB9 DNM2 DOCK9 DPY19L1
DRAP1 DTWD1 E2F8 ECSIT EDEM3 EDNRB EGLN1 EIF3I EIF4EBP1 EIF4EBP2 EIF4G1 EIF5 ELOC EMC6 EMC8 ENPP4 ENTR1 EOLA1 EOLA2 ESRRA ETNPPL EXOSC4 EZR FADS3 FAM107A
FBXL5 FCER1G FGF22 FGF7 FKBP4 FKBP5 FLAD1 FLOT1 FXR2 GABPA GADD45B GALK2 GAS2L1 GCGR GET3 GFOD1 GFPT2 GGCT GGT5 GJC1 GLUL GMPR GNMT GNS GPR4
GPRC5B GPS2 GPSM2 GPT GPX3 GRAMD2B GRB14 GRPEL1 GSPT1 GTF3A GTPBP6 H2AZ1 H2BC13 HADHB HAMP HAUS6 HCLS1 HIF3A HINT1 HIPK3 HK2 HMG20B HMOX2 HNRNPU HOPX
HRH2 HSPA9 HSPB2 HSPE1 HYAL2 HYOU1 ICAM2 IFITM2 IFITM3 IFNGR1 IGF2R IL15RA IL17RA IL17RC ILRUN IMP3 INTS12 IPO7 IREB2 IRS2 ITGA5 ITPKC ITPRID2 JAK1 JUP
KCNB1 KCNH2 KCNIP2 KCNK1 KCTD12 KDM4B KDR KIAA0040 KIF1B KLF6 KLHL41 KRT6A KRT6B KRT6C KRT8 KTN1 LAD1 LAMA5 LAPTM5 LIFR LIN7C LMCD1 LNPEP LPCAT3 LPIN1
LRRFIP2 LSAMP LSS LYSET LYVE1 MAN1A1 MANEA MAP1LC3B MAP1LC3B2 MAP2K1 MAP3K5 MAP3K6 MARK3 MATCAP2 MBNL1 MCFD2 MCM3AP MEIS1 METAP1 MFAP3 MFHAS1 MFSD6 MID1IP1 MKNK2 MOG
MPDU1 MPP3 MPST MRPL18 MRPL3 MRPL34 MRPS12 MRPS15 MRPS17 MT1X MT2A MTCH1 MTCH2 MTERF3 MTMR1 MTMR14 MTRR MTUS1 MYDGF MYH6 MYO16 NAMPT NANS NCOA3 NDRG4
NDUFAF4 NDUFV2 NGF NID1 NIPA2 NKX2-5 NOP10 NOP16 NRAP NRAS NSDHL NSG1 NT5DC2 NUP88 OGDH OPLAH OPN3 OSBPL11 OSMR OTUD4 P2RY2 PAK1IP1 PALLD PALS1 PAPSS2
PARD3 PCNT PDLIM5 PDPN PDS5A PGD PHACTR4 PHB1 PIAS1 PID1 PIK3C2A PIK3R3 PIR PITPNC1 PLA2G2A PLAA PLEKHA1 PLEKHO1 PLIN2 PLIN3 PLPP3 PMP22 PODXL POGLUT1 POLD2
POLE3 POLR1D POLR2L POP7 PPARA PPEF1 PPL PPP1CC PPP1R14B PPP3CC PPP4R2 PPP4R3A PQBP1 PRCC PRDX1 PRDX6 PRKCH PRKD3 PRMT5 PSMA3 PSMB3 PSMC3 PSMD12 PSMD5 PSMD8
PTEN PTGER3 PTH1R PTP4A2 PTPRE PTPRG PTRH2 PVR PWP2 RAB1A RAB7A RAB9A RABGGTA RAD1 RAD23A RAF1 RAMP1 RANGRF RARRES1 RASSF4 RBM19 REEP5 REV1 RGCC RHAG
RHBDF2 RHOD RNF126 RNF14 RPGR RPL14 RPL6 RPLP0 RPLP0P6 RPLP1 RPP38 RPP40 RPS14 RPS16 RPS23 RPS5 RPS6KA2 RRS1 RTL8A RTL8B RTL8C S100A3 S100A9 SAMHD1 SAP30BP
SCAP SCARB2 SEC14L1 SELENOW SERBP1 SERPINA3 SERPINB8 SLC11A2 SLC1A3 SLC22A5 SLC25A28 SLC25A36 SLC25A46 SLC29A2 SLC35B1 SLC38A1 SLC38A2 SLC39A1 SLC39A14 SLC7A6 SLCO3A1 SLCO4A1 SMC1A SMPD2 SMPDL3A
SNRPB SNRPG SNRPGP15 SOS1 SOX10 SPCS2 SPTSSA SREBF1 SRGN STAG1 STAT3 STEAP4 STOM STOML2 STRAP STX4 STXBP2 SUN2 TBX3 TEX30 TGFBR2 TGFBR3 TGM2 THOC5 TIMP3
TIMP4 TMBIM6 TMEM11 TMEM38B TMEM70 TMX2 TMX4 TOMM70 TPRKB TPST2 TRABD TRAPPC3 TRIP10 TRMU TSEN2 TSPYL2 TTLL12 TUBA1C TUBB4B TUSC2 UAP1 UBC UBE2G2 UBE2M UBE3C
UBE4B UBIAD1 UBN1 UBTD1 UGP2 UNC13B USO1 VAMP4 VAMP5 VASH2 VCL VCPIP1 VEZF1 VPS13D VSIG4 WARS1 WBP4 XIAP XRCC4 YBX1 YES1 ZBTB16 ZBTB43 ZDHHC3 ZMPSTE24
ZNF146 ZNF266 ZNF32 ZNF561 ZNF562 ZNF593
